Set: negative regulation of stress-activated protein kinase signaling cascade
Species: Homo sapiens
Database: Harmonizome dataset GO Biological Process Annotations
Description: Any process that stops, prevents, or reduces the frequency, rate or extent of signaling via the stress-activated protein kinase signaling cascade. (Gene Ontology, GO_0070303)
Link: http://amigo.geneontology.org/amigo/term/GO:0070303
Set type: biological process
Association: gene-biological process associations from curated gene annotations
Measurement: association by literature curation

Genes (38):
AIDA, AKT1, AMBP, DACT1, DNAJA1, DUSP10, DUSP19, DUSP3, F2RL1, FKTN, FOXM1, FOXO1, GPS2, GSTP1, HDAC3, HIPK3, IGBP1, ITCH, MAPK8IP1, MARVELD3, MECOM, MEN1, MYC, NCOR1, PAFAH1B1,
PBK, PDCD4, PER1, PINK1, PRKN, SERPINB3, SFRP1, SFRP2, SFRP5, TAOK3, TP73, ZMYND11, ZNF675
